Organism: Homo sapiens
Source: HGNC gene groups

Members (2):
- PKLR
- PKM

Gene group: Pyruvate kinase family (PK)
In human, two distinct genes encode PK enzymes [EC:2.7.1.40] pyruvate kinase M (PKM) and pyruvate kinase L/R (PKLR). The PKM gene encodes for PK-M1 (muscle) and PK-M2 (fetal) isoenzymes by alternative splicing. PKLR codes for both the PK-L (Liver-type) and PK-R (Red Blood Cells-Type) isoenzymes using two alternative promoters. References: PMID:26832193.
Identifier: HGNC group 3659
